Organism: Homo sapiens
Source: ChEA3 tissue library, adipose
Content: genes co-expressed with the factor in samples of this tissue

Co-expressed genes (300):
RP1-197J16.2, OR4E2, ATOH1, RP11-69I13.1, OR2L9P, RP11-368M16.10, TLX3, OR10A6, AC062022.1, RP11-432M8.17, RPL23AP76, ABC9-43961700F1.1, CLPTM1LP1, RP4-710L4.2, RAC1P6, IGHV3-50, IGKV3-25, REXO1L4P, AC009238.8, RP5-1025A1.2, RP11-411G2.1, RP11-313C15.2, AC062016.3, NDUFB4P12, HMGB3P5,
RAET1M, SNRPCP14, DUX4L47, CGB1, KRT18P28, OR2T6, SIGLEC28P, KRT18P24, OR5P2, RP11-811I15.1, RP11-88I21.1, GJA8, RP11-56P9.8, AC103563.3, SPMIP9, CT47A7, NFU1P2, OR6K5P, OR5K3, OR2J1, FAM90A18, FAM90A19, RP4-539M6.18, FAM90A8, RPL7AP12,
DMRTB1, PPIAP27, GPR149, MTCO2P6, RPL23P10, MED28P8, COX6CP7, RP11-536C10.21, RP11-63K6.5, HMGN2P22, SSX9P, CEACAM18, GAGE12H, AP003385.2, NPAS1, RPA2P2, PRAMEF5, RP11-408E5.4, ABCD1P3, NXT1P1, GEMIN8P3, IGHV3-47, KB-1183D5.16, DUXAP2, RP11-576N17.4,
PDLIM1P3, VN1R71P, KRT18P58, RP11-14J7.1, RP11-167P23.2, MTCO1P46, MAN1A2P1, VN1R34P, RPS3AP42, SPRR2C, MTND2P25, RPL35AP12, CTB-60E11.12, AC074338.5, MBD3L4, ALKAL1, RP1-43O17.2, OR4F14P, AC007204.3, RPL7P55, RP11-480G7.3, RPEP5, RP11-693I21.1, RP11-23J9.3, LL0XNC01-116E7.4,
IGHV3OR16-11, SMARCE1P7, RP11-501H19.2, AHCYP8, ADRA1D, SSU72P1, RPL35AP22, OR6U2P, DUXAP11, CTD-2057J6.2, BP-2168N6.1, RP11-307N16.7, IMMP1LP2, GAGE12J, EIF1P5, RPL31P41, TUBB8P5, CYP2C59P, OR4S2, CXorf51A, IGKV1OR1-1, RP11-57A19.6, AC074121.4, MTND4P18, ARF4P3,
VENTXP2, SIGLEC30P, MED15P6, SERPINB8P1, ABHD17AP9, CST8, AC114755.5, SLC25A5P9, RP11-448K10.1, CTD-2324A24.2, OR10R3P, IGHVII-33-1, SEPHS1P7, RP11-10F11.3, MARK2P11, NPVF, VN1R32P, RP11-1O7.1, RAB28P3, COPS8P2, SIGLEC21P, RP11-14C10.2, RP3-363L9.1, AC005336.5, RP13-278H16.2,
FAM166AP3, CHCHD2P7, RP11-555K2.1, KRTAP13-3, SNRPEP10, SLC25A38P1, SPANXA1, SPANXA2, IGKV1D-32, CTA-150C2.20, CTD-3020H12.3, RP11-216M21.4, H2AZP5, RP11-769N22.2, TM4SF5, OR5M1, DEFB107B, DNAJA1P6, RP1-127L4.10, VN2R1P, LDHAL6DP, HNRNPCL4, AC024082.3, RP11-767C4.1, AC009477.7,
RP11-496I2.7, THAP12P8, FTLP16, IGHV3-36, RPS3AP17, OR9I3P, RP3-366N23.4, RP11-478H13.4, HMGB3P19, HMGN1P4, RP11-108B14.1, IGHV3OR16-6, MRPL9P1, DEFB107A, RP11-286B5.1, KRT16P4, SOST, GSG1L2, MT1HL1, AL031601.4, MAGEB1, SNRPGP16, RP11-98H4.1, CH17-38B12.4, COX6CP13,
SLC16A1P1, TH, LYZL1, LCE6A, IGHVIII-38-1, SKP1P3, AC010492.5, RP11-416K24.1, HNRNPDP2, CETN1, GM2AP2, RP11-257I8.1, DEFB4B, CTC-260E6.7, RP11-757O6.4, RPL6P5, TUBA3C, OR51V1, CTB-179I1.3, RP11-570J4.1, FAM90A16, RP11-370I10.4, RP11-375D13.1, CCL3P1, RXFP3,
XAGE2, AC010141.6, TSPY24P, RP11-23A22.1, SLC16A14P1, CTD-2351A8.1, RP3-340H11.2, OR4F4, KRT18P17, PLCE1P1, RPL35AP4, TSEN15P3, OR5H3P, RP11-395G17.1, RPS4XP3, RP11-146E23.2, RP1-273G13.2, RP11-501C14.7, RP11-441M10.1, RP11-285M22.2, ST6GALNAC2P1, FAM90A9, KRT8P7, SPANXC, CTD-2345H1.1,
XAGE1A, IGHV7-40, RP11-751L19.1, CTA-326K9.1, MTND6P20, SPPL2C, AC103563.7, RBM22P7, NKX2-8, H2AC1, RP1-90J20.14, OR10G6, RP11-385N17.3, CTD-2117L12.3, H2AB2, TRIM43CP, FAM8A2P, RP11-419M24.5, GAGE10, LYPD6B, TGM2, AF003529.2, AC012497.2, PRAMEF10, BSNDP4,
SPEM2, KRTAP22-2, PPP1R2P10, GML, NMNAT1P5, RP11-201K10.3, DSCR4, UBE2U, RP11-1277H1.3, SPANXD, RP11-114H7.2, RP1-90J4.3, USP17L16P, AC005102.1, RP11-114H23.3, TOMM22P4, CFAP77, AC005559.3, CT45A3, RPL31P47, RP11-12D5.6, DPPA2P3, RP11-1H8.6, CACNG5, RPL7AP23

Transcription factor: GSX2 (GS homeobox 2)
